# Leptomeningeal enhancement

Organism: Homo sapiens
Source: DisGeNET, all sources
Class: Anatomical Abnormality

Score 0.1 to 0.3 (1):
TTR

Score below 0.1, mostly text-mined (5):
- AGER (advanced glycosylation end-product specific receptor)
- ACE (angiotensin I converting enzyme)
- MOG (myelin oligodendrocyte glycoprotein)
- MYD88 (MYD88 innate immune signal transduction adaptor)
- MOK (MOK protein kinase)

UMLS: C4732837
